Structure: ABplppppppp
Species: Caenorhabditis elegans
Database: WormBase anatomy annotations
Description: embryonic cell
Identifier: WBbt:0006271
Parent terms: is a embryonic cell

Genes expressed here (5):
- elt-6 (Transcription factor elt-6): WBPaper00004833
- egl-18 (Putative transcription factor egl-18): WBPaper00004833
- ten-1 (EGF-like domain-containing protein;Teneurin-1;Tox-GHH domain-containing protein): WBPaper00025239
- hcp-3 (Histone H3-like centromeric protein hcp-3): uncertain, WBPaper00005281
- pal-1 (Homeobox protein pal-1): WBPaper00004499
